Organism: Homo sapiens
Source: DGIdb

Targets (9):
- TARDBP (TAR DNA binding protein): DTC
- MAPT (microtubule associated protein tau): DTC
- PAX8 (paired box 8): DTC
- MITF (melanocyte inducing transcription factor): DTC
- TP53 (tumor protein p53): DTC
- ATXN2 (ataxin 2): DTC
- IDH1 (isocitrate dehydrogenase (NADP(+)) 1): DTC
- ALDH1A1 (aldehyde dehydrogenase 1 family member A1): DTC
- GMNN (geminin DNA replication inhibitor): DTC

Compound: PIPLARTINE
